# positive regulation of reticulophagy

Organism: Arabidopsis thaliana
Source: Gene Ontology annotations
Aspect: biological process
Evidence codes: IMP mutant phenotype

Any process that increases the frequency, rate or extent of reticulophagy.

Genes annotated directly (1):
- AT5G06830 (uncharacterized protein): involved in, IMP PMID:32851973

Identifier: GO:0140501
Synonyms: positive regulation of autophagy of the endoplasmic reticulum; positive regulation of autophagy of the ER; positive regulation of endoplasmic reticulum autophagy; positive regulation of ER autophagy; positive regulation of ER-phagy
Parent terms: is a positive regulation of macroautophagy; is a regulation of reticulophagy
Regulates: positively regulates reticulophagy
